Organism: Homo sapiens
Source: Harmonizome dataset Phosphosite Textmining Biological Term Annotations
Set type: biological term
Association: protein-biological term associations by occurrence of biological term in abstracts of publications describing phosphosite on protein
Measurement: association by text-mining

Genes (109):
PAH, GSK3A, CDC34, SF3B1, MVB12A, GSK3B, GTF2A1, TP53, STRADA, MCM4, CTPS1, COL4A3, DUT, TOP2B, RBL2, MET, EIF4E, BAD, CREB1, EP300, RET, PDX1, NR3C1, TK1, GTF2I,
CYP3A4, UBE2J1, CSF1R, AQP2, SCN2A, ADAM22, STK11, HIRA, RPS3, CENPA, CDK16, NDC80, TH, ANXA2, CUX1, STAG2, PIN1, CDKN1B, SORT1, TGFB1I1, RAD51, ESR1, PAK1, CDK7, CHEK2,
TICRR, BRCA1, UBE2A, IRS1, ACIN1, H3C1, GAB2, SHC3, CDK2, GKAP1, PPM1A, RPS6KA3, AKT1, POLR2A, ESPL1, BTG1, ACO1, BCR, SORL1, LCK, PIKFYVE, STXBP3, TOP2A, TEK, UBE2R2,
RELA, HDAC5, EIF2AK2, RPS6KA5, CDC37, ATF2, CDC6, H3-3A, CDC25C, MSN, GGA1, SOX9, SLC25A4, STAT3, POLR2F, BRCA2, PTPN3, FGFR3, HSP90AA1, GNAZ, EPHB2, SRF, MINK1, MAPKAPK2, EPHB1,
GRM3, PPP2CA, SYK, STK24, MAP2K1, EIF2S1, CCNE1, FES, INCENP

Gene list: saccharomyces-cerevisiae
